# Mitchell syndrome

Organism: Saccharomyces cerevisiae S288C
Source: Alliance of Genome Resources disease annotations
Evidence codes: IEA electronic annotation

A peroxisomal disease characterized by progressive episodic demyelination, sensorimotor polyneuropathy, and hearing loss that has material basis in heterozygous mutation in the ACOX1 gene on chromosome 17q25.1.

Associated genes (1):
- POX1 (acyl-CoA oxidase): implicated via orthology, IEA based on ACOX1 (Hsa)

Identifier: DOID:0070516
Synonyms: MITCH
Parent terms: is a autosomal dominant disease; is a demyelinating polyneuropathy; is a Hearing Loss; is a peroxisomal disease
